Conus asiaticus: curated Gene Ontology annotations
Source: UniProt-GOA
Evidence codes: EXP inferred from experiment

extracellular region (cellular component, GO:0005576)
- P0DOZ9 (Conotoxin Asi14a): located in, EXP PMID:27801785
- P0DOZ8 (Conotoxin Asi3a): located in, EXP PMID:27801785
